# ARHGAP5

Organism: Homo sapiens
Source: miEAA, miRTarBase mature

microRNAs (10):
hsa-miR-128-3p, hsa-miR-335-5p, hsa-miR-770-5p, hsa-miR-493-3p, hsa-miR-493-5p, hsa-miR-486-5p, hsa-miR-744-5p, hsa-miR-17-5p, hsa-miR-106a-5p, hsa-miR-494-3p
